Transcription factor: HIVEP3 (HIVEP zinc finger 3)
Species: Homo sapiens
Database: ChEA3 tissue library, lung
Content: genes co-expressed with the factor in samples of this tissue

Co-expressed genes (300):
DOCK8, SP100, IKZF3, TRIM38, ATXN7, DOCK2, TNIP3, ARHGEF6, SLFN12L, ANKRD44, NLRC5, TRIM22, TNRC6B, CD84, SPN, GVINP1, CLEC2D, CD3G, ARHGAP15, CCR5, ARHGAP30, TMEM229B, LYST, ARAP2, PLXDC1,
ITGA4, C16orf54, TRAF3IP3, CYTH4, MDM4, CORO1A, NFATC2, SPATA13, PSTPIP1, LDLRAD4, PRDM2, GBP5, STK17B, PTPRC, ITGAL, JAK3, RCSD1, FMNL3, KLRD1, ANKRD12, ELMO1, AC013264.1, NCKAP1L, SP110, SLAMF7,
PARVG, CFLAR, PPP2R2B, ATF7IP, CD37, RASGEF1B, TBC1D10C, IL16, LCP2, NLRC3, AKNA, MAP4K1, CELF2, GAB3, PIK3CD, APOBEC3G, CNTRL, RASAL3, CD8A, SAMD9L, ABI3, IL10RA, SEPTIN1, APOL6, REL,
ABCD2, PDE3B, XAF1, RC3H1, APBB1IP, BTN3A2, DOCK10, HCLS1, INPP5D, MYO1F, DENND2D, CIITA, ENTPD1, TRAC, ZAP70, PTPRCAP, GBP4, DENND4A, IKZF1, PARP8, CD2, KIAA0825, ZEB2, SYNRG, ARHGAP45,
ITSN2, TRBC2, HIVEP1, PTPN7, CD3D, MYO1G, SASH3, MAST3, TRANK1, SP140, DENND1B, STARD9, BICRAL, HLA-DQA1, ITGB2, CD8B, RP11-848G14.5, ZNFX1, RAC2, SIT1, LCK, GPR174, OAS2, GZMA, ARHGAP9,
SNX20, RNF125, SZT2, ARRDC5, CXCR3, BCL11B, AAK1, ARHGAP25, KCNAB2, SIDT1, CD3E, SCML4, GZMM, KMT2C, TAPBP, PIK3CG, GIMAP4, ADGRG5, TNRC6C, SFMBT2, PTPN22, RESF1, PPM1M, LSP1, LY75,
CARINH, TRAF5, TIGIT, KLRK1, KLRC4-KLRK1, KAT7, EVI2B, EMB, IFI16, DOCK11, TMC8, RAPGEF6, CBLB, STK10, CD200R1, TET2, MCOLN2, ITGB7, ATXN1, GPR68, SAMD3, NPIPB4, ZNF683, SIRPG, FAM78A,
PREX1, UBASH3A, XRN1, PTK2B, THEMIS, FASLG, NHSL2, FCRL6, DDHD1, DGLUCY, EVL, CYSLTR2, PYHIN1, SLA, GIT2, CH17-472G23.4, ACAP1, AOAH, PVRIG, PSD4, SUSD6, PPM1K, RREB1, LRRFIP1, LATS1,
RASA2, CARD8, SH2D1A, ZBTB20, APOBEC3D, CCL4, ZNF506, SYNE1, PTPN6, PAG1, CCDC88C, PIK3R5, GZMK, ZNF407, GZMH, SNX29, RP11-1023L17.2, TMC6, GIMAP1-GIMAP5, GIMAP5, PML, RP11-693N9.2, KLHDC7B, NKG7, CXCR6,
GIMAP1, TRAV14DV4, KMT2E, PHC3, FCRL3, CAMK4, LIMD2, SYNE3, MGAT4A, LNPEP, RP11-486B10.4, CD48, BTN3A1, LAPTM5, ACSF3, PDCD1, SHPRH, APOBEC3H, IL27RA, BTN3A3, STK4, TRAV19, CD27, TRAV5, KDM7A,
SELPLG, HCST, N4BP2L2, PLCB2, TRAV12-2, IL32, ZNF800, LCP1, PLEKHM1P1, CLEC16A, PARP9, DEF6, PTPN4, CENPC, JMJD1C, ASB2, RBL2, PDE4DIP, FYB1, DENND1C, ZNF708, PARP15, HIVEP2, SKAP1, ADA2,
CCDC69, SP4, RIPK3, PHYKPL, KCNJ15, STAT4, GPR155, ARID1B, CA5B, PARP14, ZNF831, SAMHD1, ARHGEF3, VPS13B, LAG3, GPR171, PPP2R5C, ARHGAP4, HERPUD2, LILRB1, GIMAP7, ZNF26, TNFRSF9, CACNA2D4, APOBEC3C
